Disease: holoprosencephaly 2
Species: Homo sapiens
Database: GenCC gene-disease validity submissions
Identifier: MONDO:0007999

Genes (1):
- SIX3 (SIX homeobox 3): strong (autosomal dominant, Labcorp Genetics (formerly Invitae)) PMID:12569128 PMID:18694563; strong (autosomal dominant, Laboratory for Molecular Medicine); strong (autosomal dominant, PanelApp Australia) PMID:10369266 PMID:16323008; definitive (autosomal dominant, G2P) PMID:10369266 PMID:11039582
